Organism: Homo sapiens
Source: Enrichr library BioPlex 2017
Set type: proteins that physically interact with the named protein or belong to its complex
Resource: http://bioplex.hms.harvard.edu/

Genes (25):
- MORF4L1 (mortality factor 4 like 1)
- YEATS4 (YEATS domain containing 4)
- FOXR2 (forkhead box R2)
- MORF4L2 (mortality factor 4 like 2)
- EPC2 (enhancer of polycomb 2)
- GPR156 (G protein-coupled receptor 156)
- LRRC42 (leucine rich repeat containing 42)
- EP400 (E1A binding protein p400)
- MYCL (MYCL proto-oncogene, bHLH transcription factor)
- RRM1 (ribonucleotide reductase catalytic subunit M1)
- RUVBL1 (RuvB like AAA ATPase 1)
- TRRAP (transformation/transcription domain associated protein)
- RUVBL2 (RuvB like AAA ATPase 2)
- FOXR1 (forkhead box R1)
- VPS72 (vacuolar protein sorting 72 homolog)
- EPC1 (enhancer of polycomb 1)
- H2BC1 (H2B clustered histone 1)
- PLAC1 (placenta associated 1)
- ING3 (inhibitor of growth family member 3)
- MEAF6 (MYST/Esa1 associated factor 6)
- MBTD1 (mbt domain containing 1)
- DMAP1 (DNA methyltransferase 1 associated protein 1)
- BRD8 (bromodomain containing 8)
- MRGBP (MRG domain binding protein)
- UCKL1 (uridine-cytidine kinase 1 like 1)

Gene set: KAT5
